Organism: Homo sapiens
Source: miEAA, GO Annotations indirect mature

microRNAs (21):
hsa-miR-1227-3p, hsa-miR-128-3p, hsa-miR-216a-3p, hsa-miR-30a-5p, hsa-miR-30b-5p, hsa-miR-30c-5p, hsa-miR-30d-5p, hsa-miR-30e-5p, hsa-miR-3160-3p, hsa-miR-320a-3p, hsa-miR-34a-5p, hsa-miR-3681-3p, hsa-miR-4252, hsa-miR-4487, hsa-miR-455-3p, hsa-miR-558, hsa-miR-642a-3p, hsa-miR-642b-3p, hsa-miR-6499-3p, hsa-miR-6516-5p, hsa-miR-6730-3p

microRNA set: regulation of uterine smooth muscle contraction (GO:0070472)
